Organism: Homo sapiens
Source: Enrichr library HuBMAP ASCTplusB augmented 2022
Set type: marker genes of a cell type
Resource: https://hubmapconsortium.github.io/ccf-asct-reporter/

Genes (107):
- ADGRF1 (adhesion G protein-coupled receptor F1)
- ADGRG1 (adhesion G protein-coupled receptor G1)
- ADIRF (adipogenesis regulatory factor)
- AGBL5 (AGBL carboxypeptidase 5)
- AJUBA (ajuba LIM protein)
- AKR1C3 (aldo-keto reductase family 1 member C3)
- ALDH1A1 (aldehyde dehydrogenase 1 family member A1)
- AMBP (alpha-1-microglobulin/bikunin precursor)
- ANGEL1 (angel homolog 1)
- ANPEP (alanyl aminopeptidase, membrane)
- AP1M2 (adaptor related protein complex 1 subunit mu 2)
- ARHGEF17 (Rho guanine nucleotide exchange factor 17)
- ARHGEF40 (Rho guanine nucleotide exchange factor 40)
- ATP6V0A4 (ATPase H+ transporting V0 subunit a4)
- BCL7A (BAF chromatin remodeling complex subunit BCL7A)
- BHMT2 (betaine--homocysteine S-methyltransferase 2)
- CCDC198 (coiled-coil domain containing 198)
- CD74 (CD74 molecule)
- CDH16 (cadherin 16)
- CFI (complement factor I)
- CLDN10 (claudin 10)
- CLDN16 (claudin 16)
- CLDN2 (claudin 2)
- COQ8A (coenzyme Q8A)
- CPE (carboxypeptidase E)
- CRYAB (crystallin alpha B)
- CXXC5 (CXXC finger protein 5)
- CYP27A1 (cytochrome P450 family 27 subfamily A member 1)
- DDAH2 (DDAH family member 2, ADMA-independent)
- DEFB1 (defensin beta 1)
- DENND2D (DENN domain containing 2D)
- ELF3 (E74 like ETS transcription factor 3)
- FXYD2 (FXYD domain containing ion transport regulator 2)
- FZD1 (frizzled class receptor 1)
- GBP3 (guanylate binding protein 3)
- GLI3 (GLI family zinc finger 3)
- GPRC5B (G protein-coupled receptor class C group 5 member B)
- HGD (homogentisate 1,2-dioxygenase)
- HKDC1 (hexokinase domain containing 1)
- HNF1B (HNF1 homeobox B)
- ID1 (inhibitor of DNA binding 1)
- IGFBP7 (insulin like growth factor binding protein 7)
- IL36R (interleukin 36 receptor)
- ITGB6 (integrin subunit beta 6)
- ITGB8 (integrin subunit beta 8)
- JAG1 (jagged canonical Notch ligand 1)
- KCNJ16 (potassium inwardly rectifying channel subfamily J member 16)
- KL (klotho)
- KLHDC7A (kelch domain containing 7A)
- KRT7 (keratin 7)
- LAD1 (ladinin 1)
- LRIG1 (leucine rich repeats and immunoglobulin like domains 1)
- MAGEF1 (MAGE family member F1)
- MAL (mal, T cell differentiation protein (MAL blood group))
- MMP7 (matrix metallopeptidase 7)
- MT1E (metallothionein 1E)
- MT1G (metallothionein 1G)
- MUC1 (mucin 1, cell surface associated)
- NEO1 (neogenin 1)
- NR1H4 (nuclear receptor subfamily 1 group H member 4)
- PARVA (parvin alpha)
- PAX8 (paired box 8)
- PDZK1 (PDZ domain containing 1)
- PDZK1IP1 (PDZK1 interacting protein 1)
- PKHD1 (PKHD1 ciliary IPT domain containing fibrocystin/polyductin)
- PLA1A (phospholipase A1 member A)
- PLAAT4 (phospholipase A and acyltransferase 4)
- PSMB8 (proteasome 20S subunit beta 8)
- RAB17 (RAB17, member RAS oncogene family)
- RAB34 (RAB34, member RAS oncogene family)
- RAVER2 (ribonucleoprotein, PTB binding 2)
- RIN2 (Ras and Rab interactor 2)
- RNLS (renalase, FAD dependent amine oxidase)
- S100A6 (S100 calcium binding protein A6)
- SATB2 (SATB homeobox 2)
- SCNN1A (sodium channel epithelial 1 subunit alpha)
- SERPINA1 (serpin family A member 1)
- SGK2 (serum/glucocorticoid regulated kinase 2)
- SLC14A2 (solute carrier family 14 member 2)
- SLC17A1 (solute carrier family 17 member 1)
- SLC17A3 (solute carrier family 17 member 3)
- SLC2A9 (solute carrier family 2 member 9)
- SLC3A1 (solute carrier family 3 member 1)
- SNRPN (small nuclear ribonucleoprotein polypeptide N)
- SOD3 (superoxide dismutase 3)
- SPP1 (secreted phosphoprotein 1)
- STK32B (serine/threonine kinase 32B)
- TACSTD2 (tumor associated calcium signal transducer 2)
- TCF12 (transcription factor 12)
- TCN2 (transcobalamin 2)
- TINAG (tubulointerstitial nephritis antigen)
- TINAGL1 (tubulointerstitial nephritis antigen like 1)
- TM4SF1 (transmembrane 4 L six family member 1)
- TM4SF18 (transmembrane 4 L six family member 18)
- TNFRSF11B (TNF receptor superfamily member 11b)
- TNFSF10 (TNF superfamily member 10)
- TSC22D1 (TSC22 domain family member 1)
- TSPAN1 (tetraspanin 1)
- TSPAN9 (tetraspanin 9)
- UGT1A6 (UDP glucuronosyltransferase family 1 member A6)
- UGT2A3 (UDP glucuronosyltransferase family 2 member A3)
- UGT2B7 (UDP glucuronosyltransferase family 2 member B7)
- UST (uronyl 2-sulfotransferase)
- VCAM1 (vascular cell adhesion molecule 1)
- VTCN1 (V-set domain containing T cell activation inhibitor 1)
- WFDC2 (WAP four-disulfide core domain 2)
- YAP1 (Yes1 associated transcriptional regulator)

Gene set: Descending Thin Limb Cell Type 1 - Kidney
